Organism: Mus musculus (genes given as human orthologs)
Source: Harmonizome dataset MPO Gene-Phenotype Associations
Set type: phenotype
Association: gene-phenotype associations from phenotyping studies of knockout mice
Measurement: association by various assays depending on phenotype

Genes (8):
- ARX (aristaless related homeobox)
- CLCN3 (Cl-/H+ antiporter 3)
- CLN5 (CLN5 lysosomal BMP synthase)
- DRD1 (dopamine receptor D1)
- HELT (helt bHLH transcription factor)
- PLAUR (plasminogen activator, urokinase receptor)
- PPT1 (palmitoyl-protein thioesterase 1)
- PTF1A (pancreas associated transcription factor 1a)

Gene set: loss of gabaergic neurons
loss of the neurons that utilize gamma-aminobutyric acid as a neurotransmitter, commonly due to an apoptotic event (Mammalian Phenotype Ontology, MP_0003246)
Link: http://www.informatics.jax.org/searches/Phat.cgi?id=MP:0003246
